Organism: Homo sapiens
Source: Harmonizome dataset Pathway Commons Protein-Protein Interactions
Set type: interacting protein
Association: protein-protein associations from low-throughput or high-throughput protein-protein interaction data
Measurement: association by data aggregation

Genes (38):
- AEBP2 (AE binding protein 2)
- IKZF3 (IKAROS family zinc finger 3)
- MYC (MYC proto-oncogene, bHLH transcription factor)
- FAM193B (family with sequence similarity 193 member B)
- AATF (apoptosis antagonizing transcription factor)
- ZBTB16 (zinc finger and BTB domain containing 16)
- FOSL1 (FOS like 1, AP-1 transcription factor subunit)
- DPPA4 (developmental pluripotency associated 4)
- AP1M1 (adaptor related protein complex 1 subunit mu 1)
- CCDC85B (coiled-coil domain containing 85B)
- HTT (huntingtin)
- PLEKHF2 (pleckstrin homology and FYVE domain containing 2)
- CEBPE (CCAAT enhancer binding protein epsilon)
- LNX1 (ligand of numb-protein X 1)
- IKZF5 (IKAROS family zinc finger 5)
- FAM107A (family with sequence similarity 107 member A)
- GNL3L (G protein nucleolar 3 like)
- SETD5 (SET domain containing 5)
- MZF1 (myeloid zinc finger 1)
- NRIP1 (nuclear receptor interacting protein 1)
- UTP14A (UTP14A small subunit processome component)
- KRT15 (keratin 15)
- HGS (hepatocyte growth factor-regulated tyrosine kinase substrate)
- FAM50B (family with sequence similarity 50 member B)
- POLL (DNA polymerase lambda)
- ZNF408 (zinc finger protein 408)
- ABLIM1 (actin binding LIM protein 1)
- INPP1 (inositol polyphosphate-1-phosphatase)
- PSMF1 (proteasome inhibitor subunit 1)
- SMARCD1 (SWI/SNF related BAF chromatin remodeling complex subunit D1)
- UBC (ubiquitin C)
- PSMA1 (proteasome 20S subunit alpha 1)
- ZNF250 (zinc finger protein 250)
- KRT18 (keratin 18)
- FXR2 (FMR1 autosomal homolog 2)
- ZNF253 (zinc finger protein 253)
- ATF4 (activating transcription factor 4)
- TASOR2 (transcription activation suppressor family member 2)

Gene list: LDOC1
leucine zipper, down-regulated in cancer 1. The protein encoded by this gene contains a leucine zipper-like motif and a proline-rich region that shares marked similarity with an SH3-binding domain. The protein localizes to the nucleus and is down-regulated in some cancer cell lines. It is thought to regulate the transcriptional response mediated by the nuclear factor kappa B (NF-kappaB). The gene has been proposed as a tumor suppressor gene whose protein product may have an important role in the development and/or progression of some cancers. [provided by RefSeq, Jul 2008] (NCBI Entrez Gene Database, 23641)
Link: http://www.ncbi.nlm.nih.gov/gene/23641
